Transcription factor: ZNF30 (zinc finger protein 30)
Species: Homo sapiens
Database: ChEA3 tissue library, fibroblast
Content: genes co-expressed with the factor in samples of this tissue

Co-expressed genes (300):
TRAJ23, CTC-512J14.1, RNF17, PRR13P1, AP001258.5, ADAM18, RPL23AP63, ACRV1, AC005838.2, HMGB3P26, SLC25A6P5, TRGV9, HMGB3P30, RP4-800M22.4, EXOSC3P2, RP11-493L12.6, RP11-253I19.4, RP3-363L9.1, RP11-510N19.2, ATP5MFP3, MTCO3P19, COX6CP11, ALG1L11P, DDIAS, RPL31P47,
OR4X2, RPSAP64, RP4-777G9.1, RPL12P7, CTD-2233C11.3, RP11-504G3.4, HMGB1P30, RGS9BP, FABP5P5, CYCSP4, RP11-471L13.3, ZNF101P1, RP11-790J24.2, RPS10P18, ZDHHC20P1, ZNF132, AC114737.3, P2RX6P, CTD-2195M18.2, CTD-2017D15.1, RP11-328J14.2, BSNDP2, AC073410.1, RP11-137L10.5, RP11-1084J3.1,
CTB-10G5.1, HMGB1P14, CTD-2533K21.1, AMZ1, MB21D2, PLCZ1, SNX18P7, RPSAP59, GLUD1P6, RP11-197P3.1, ITPRID1, THUMPD3P1, MRPL35P1, AC007237.2, PCMTD1P7, RP11-766H1.1, API5P2, RPL5P21, RP11-551L14.8, BCS1L, RP11-101P17.14, RP11-79L9.2, FCGR1CP, CYCSP55, AC079741.2,
AASDHPPT, SOCS5P1, AC074141.1, SNRPEP2, AC005255.3, RP11-298A10.1, RP11-927P21.8, AC079150.2, RP1-223D17.1, UBA52P7, AC006116.27, RP11-1259L22.2, RPS23P5, ALOXE3, GS1-531I17.2, RP11-215A19.2, TMED6, PHB1P14, PSMB3, EXOSC8, OSGIN1, MED30, RCBTB2, GPHA2, RPL30P12,
CYCSP23, RPL23AP70, RP11-266E8.2, PRPS1P2, PALB2, RP11-325E5.4, CTD-2207L17.1, AC073325.2, RPL21P38, DNAJC19P9, AC006195.2, ZNF451, RP11-133N21.7, TAS2R30, ALG1L12P, SBNO1, CTB-47B8.4, CNN2P1, RP11-592H6.3, ISCA1P2, POLR3F, TRAC, ACTB, NT5CP1, COPS5P1,
PSMD11, NPM1P13, UBE2Q2P10, PHB1P5, GLRA1, RP11-118B18.3, HMGN2P28, RPL7P53, CTD-2290P7.1, ASNSD1, FCF1P1, PSMC3IP, AC008065.1, NOL8, RP11-1042B17.2, RP11-536L3.4, RP11-76N22.1, BARD1, GSTP1P1, SEH1L, AC005094.2, STX8, RP11-397P13.7, RP5-875O13.6, TMEM126A,
HPR, PAK1IP1, HMGN2P47, RP11-63K6.4, GYG1, PPAT, COPS4, RP1-241P17.4, RPL37P15, VCF1, TMEM154, TYRL, TPI1, GAPDHP22, EIF4E, RP11-301G23.1, CEACAMP8, CYCSP25, FAM90A11, RP11-104G3.7, SEPTIN4, RPL12P6, RP11-621H8.1, LSM3P4, EIF4EBP1P1,
LARP4, NT5CP2, CELA2A, BCCIP, TGIF2, LTV1, CDC123, PIN4P1, CCDC181, RP11-680H20.1, FCGR1BP, SNX29P2, RP11-405L18.4, CENPCP1, ATP5F1C, RP11-822E23.6, RP1-130L23.1, RP5-882O7.4, LMNTD1, EEF1DP7, ARPC1A, CFL2, OR7E91P, ZFP28, RP13-1056D16.2,
DOLK, RP1-281H8.3, AC009502.1, FUOM, MDH1, RNF34, RP11-673D15.8, TRMT61B, EIF2D, DOCK5, RPL23AP28, RP11-351I24.3, MRPL42P2, BMS1P4, LSM12, USP16, RP13-16H11.9, RP11-572P18.1, TRPC4, EZH2P1, ASLP1, SRPRB, ADGRF4, RP11-831F12.3, DHX33,
EIF4EP2, AC005262.4, SFTA3, ITIH1, RP11-395M19.1, XAGE5, SF3A3, SIRT3, ZNF700, ST3GAL3, PSMG3, CAPZA1, CD46P1, TMEM209, TMEM106C, RRN3P1, TAS2R43, RBPJP2, DNAJC17, BAG4, PERM1, CLEC1B, HNRNPA1P33, GPN1, ZNHIT1P1,
CNTF, RP11-525G12.1, OPN1SW, RP11-249L21.4, NUBP1, RP11-674I16.1, NDUFA5P9, GPAA1P1, AEBP2, MRPL39, AC079807.1, FOXO1, DIO2, HMGN2P7, PMS2P1, ZNF780B, RPL23P10, KLHL10, PEX11A, PRDX3, GCSHP2, ADH5P3, CASP2, CTD-2021A8.2, TVP23CP2,
VTA1, KLHL28, RP11-175G14.2, ABHD14B, ATP5PO, GPR61, SMCO1, RANBP6, LDHA, RPL23AP12, PTCD2, KLRC1, MKRN6P, IGSF11, MMEL1, HMGN1P26, MIPEPP3, C22orf42, PTBP2, CTC-329H14.1, APOO, TMOD4, RPL23AP86, RP3-525L6.2, CTCF
